Organism: Homo sapiens
Source: Harmonizome dataset KEA Substrates of Kinases
Set type: kinase
Association: substrate-kinase associations from low-throughput or high-throughput phosphoproteomics data
Measurement: association by data aggregation

Genes (2):
ABL1 CLASRP

Gene set: CLK4
CDC-like kinase 4. The protein encoded by this gene belongs to the CDC2-like protein kinase (CLK) family. This protein kinase can interact with and phosphorylate the serine- and arginine-rich (SR) proteins, which are known to play an important role in the formation of spliceosomes, and thus may be involved in the regulation of alternative splicing. Studies in the Israeli sand rat Psammomys obesus suggested that the ubiquitin-like 5 (UBL5/BEACON), a highly conserved ubiquitin-like protein, may interact with and regulate the activity of this kinase. Multiple alternatively spliced transcript variants have been observed, but the full-length natures of which have not yet been determined. [provided by RefSeq, Jul 2008] (NCBI Entrez Gene Database, 57396)
Link: http://www.ncbi.nlm.nih.gov/gene/57396
